iloperidone
Rattus norvegicus, DrugCentral

Targets (8):
- Adra2a (adrenoceptor alpha 2A): pIC50 9.4; gpcr
- Drd2 (dopamine receptor D2): pIC50 6.96; gpcr
- Htr1a (5-hydroxytryptamine receptor 1A): antagonist; pKi 6.8; gpcr
- Htr2a (5-hydroxytryptamine receptor 2A): pIC50 8.05; gpcr
- Htr2b (5-hydroxytryptamine receptor 2B): pIC50 8.05; gpcr
- Htr2c (5-hydroxytryptamine receptor 2C): pIC50 8.05; gpcr
- Htr6 (5-hydroxytryptamine receptor 6): antagonist; pKi 7.4; gpcr
- Htr7 (5-hydroxytryptamine receptor 7): antagonist; pKi 7.7; gpcr
